# TSC1-TSC2 complex

Organism: Sus scrofa
Source: Gene Ontology annotations
Aspect: cellular component
Evidence codes: IBA biological aspect of ancestor; IEA electronic annotation

A protein complex consisting of at least tumerin and hamartin; its formation may regulate hamartin homomultimer formation. The complex acts as a GTPase activating protein (GAP) for the small GTPase (Rheb), and inhibits the TOR signaling pathway.

Genes annotated directly (3):
- TBC1D7 (TBC1 domain family member 7): part of, IBA; IEA
- TSC1 (TSC complex subunit 1): part of, IBA; IEA
- TSC2 (TSC complex subunit 2): part of, IEA; IBA

Identifier: GO:0033596
Synonyms: tuberin-hamartin complex; tuberous sclerosis complex
Parent terms: is a protein-containing complex; part of cytosol
